# abnormal gastrointestinal motility

Organism: Mus musculus (genes given as human orthologs)
Source: Harmonizome dataset MPO Gene-Phenotype Associations
Set type: phenotype
Association: gene-phenotype associations from phenotyping studies of knockout mice
Measurement: association by various assays depending on phenotype

anomaly in the propulsive movements of the digestive system, resulting in the transit of the contents along the gastrointestinal tract (Mammalian Phenotype Ontology, MP_0011082)

Genes (39):
- AEBP2 (AE binding protein 2)
- NTSR1 (neurotensin receptor 1)
- KIF26A (kinesin family member 26A)
- SMTN (smoothelin)
- SPRY2 (sprouty RTK signaling antagonist 2)
- NPR2 (natriuretic peptide receptor 2)
- IRAG1 (inositol 1,4,5-triphosphate receptor associated 1)
- SLIT3 (slit guidance ligand 3)
- AGR2 (anterior gradient 2, protein disulphide isomerase family member)
- FFAR3 (free fatty acid receptor 3)
- CFTR (CF transmembrane conductance regulator)
- GDNF (glial cell derived neurotrophic factor)
- HOXA13 (homeobox A13)
- GFRA1 (GDNF family receptor alpha 1)
- SLC4A4 (solute carrier family 4 member 4)
- GFRA2 (GDNF family receptor alpha 2)
- CCKBR (cholecystokinin B receptor)
- CCKAR (cholecystokinin A receptor)
- OPRM1 (opioid receptor mu 1)
- PRKG1 (protein kinase cGMP-dependent 1)
- GPR39 (G protein-coupled receptor 39)
- NKX2-3 (NK2 homeobox 3)
- HMOX2 (heme oxygenase 2)
- GUCY1B1 (guanylate cyclase 1 soluble subunit beta 1)
- MYH11 (myosin heavy chain 11)
- STK11 (serine/threonine kinase 11)
- APC (APC regulator of Wnt signaling pathway)
- PSAP (prosaposin)
- DRD2 (dopamine receptor D2)
- SALL1 (spalt like transcription factor 1)
- EDNRB (endothelin receptor type B)
- RET (ret proto-oncogene)
- SMAD3 (SMAD family member 3)
- DLX2 (distal-less homeobox 2)
- SLC18A2 (solute carrier family 18 member A2)
- KIT (KIT proto-oncogene, receptor tyrosine kinase)
- VIPR1 (vasoactive intestinal peptide receptor 1)
- NRTN (neurturin)
- RFX6 (regulatory factor X6)

Link: http://www.informatics.jax.org/searches/Phat.cgi?id=MP:0011082
